# Dominant sensorineural hearing loss

Organism: Homo sapiens
Source: DisGeNET, all sources
Class: Disease or Syndrome

Score below 0.1, mostly text-mined (6):
EYA4, COCH, GJB3, MYO6, KCNQ4, ACTG1

UMLS: C0395971
